Gene set: hsa-miR-596
Species: Homo sapiens
Database: Harmonizome dataset TargetScan Predicted Conserved microRNA Targets
Description: microRNA 596. microRNAs (miRNAs) are short (20-24 nt) non-coding RNAs that are involved in post-transcriptional regulation of gene expression in multicellular organisms by affecting both the stability and translation of mRNAs. miRNAs are transcribed by RNA polymerase II as part of capped and polyadenylated primary transcripts (pri-miRNAs) that can be either protein-coding or non-coding. The primary transcript is cleaved by the Drosha ribonuclease III enzyme to produce an approximately 70-nt stem-loop precursor miRNA (pre-miRNA), which is further cleaved by the cytoplasmic Dicer ribonuclease to generate the mature miRNA and antisense miRNA star (miRNA*) products. The mature miRNA is incorporated into a RNA-induced silencing complex (RISC), which recognizes target mRNAs through imperfect base pairing with the miRNA and most commonly results in translational inhibition or destabilization of the target mRNA. The RefSeq represents the predicted microRNA stem-loop. [provided by RefSeq, Sep 2009] (NCBI Entrez Gene Database, 693181)
Link: http://www.targetscan.org/cgi-bin/targetscan/vert_70/targetscan.cgi?mirg=hsa-miR-596
Set type: microRNA
Association: target gene-microRNA associations predicted using conserved miRNA seed sequences
Measurement: association by computational motif search

Genes (128):
- MIMS1 (mitochondrial inner membrane structural 1)
- PPP1R3A (protein phosphatase 1 regulatory subunit 3A)
- ST8SIA2 (ST8 alpha-N-acetyl-neuraminide alpha-2,8-sialyltransferase 2)
- ATP1A2 (ATPase Na+/K+ transporting subunit alpha 2)
- RPP14 (ribonuclease P/MRP subunit p14)
- HAO1 (hydroxyacid oxidase 1)
- NFYC (nuclear transcription factor Y subunit gamma)
- PFKFB2 (6-phosphofructo-2-kinase/fructose-2,6-biphosphatase 2)
- FBXL5 (F-box and leucine rich repeat protein 5)
- NREP (neuronal regeneration related protein)
- BLCAP (BLCAP apoptosis inducing factor)
- IGF2BP2 (insulin like growth factor 2 mRNA binding protein 2)
- CBARP (CACN subunit beta associated regulatory protein)
- CHRDL1 (chordin like 1)
- DLX6 (distal-less homeobox 6)
- KHDC4 (KH domain containing 4, pre-mRNA splicing factor)
- SPTY2D1 (SPT2 chromatin protein domain containing 1)
- CNRIP1 (cannabinoid receptor interacting protein 1)
- HIGD1A (HIG1 hypoxia inducible domain family member 1A)
- SRSF7 (serine and arginine rich splicing factor 7)
- NCOR1 (nuclear receptor corepressor 1)
- NEGR1 (neuronal growth regulator 1)
- ING3 (inhibitor of growth family member 3)
- DPYSL2 (dihydropyrimidinase like 2)
- AGBL4 (AGBL carboxypeptidase 4)
- SMURF1 (SMAD specific E3 ubiquitin protein ligase 1)
- ZNF516 (zinc finger protein 516)
- RELA (RELA proto-oncogene, NF-kB subunit)
- E2F3 (E2F transcription factor 3)
- DDX3Y (DEAD-box helicase 3 Y-linked)
- TRIM9 (tripartite motif containing 9)
- ZNF335 (zinc finger protein 335)
- RHCG (Rh family C glycoprotein)
- RBM19 (RNA binding motif protein 19)
- STIM2 (stromal interaction molecule 2)
- ARIH2 (ariadne RBR E3 ubiquitin protein ligase 2)
- APAF1 (apoptotic peptidase activating factor 1)
- CCNL2 (cyclin L2)
- CD164L2 (CD164 molecule like 2)
- SPRY3 (sprouty RTK signaling antagonist 3)
- KLHL6 (kelch like family member 6)
- USP30 (ubiquitin specific peptidase 30)
- RAB3A (RAB3A, member RAS oncogene family)
- SELENOT (selenoprotein T)
- GAREM1 (GRB2 associated regulator of MAPK1 subtype 1)
- CPXM1 (carboxypeptidase X, M14 family member 1)
- DTNB (dystrobrevin beta)
- KCNH4 (potassium voltage-gated channel subfamily H member 4)
- CLYBL (citramalyl-CoA lyase)
- CNIH2 (cornichon family AMPA receptor auxiliary protein 2)
- ATXN7L3 (ataxin 7 like 3)
- ADAMTS7 (ADAM metallopeptidase with thrombospondin type 1 motif 7)
- DDX3X (DEAD-box helicase 3 X-linked)
- NCDN (neurochondrin)
- UBE2M (ubiquitin conjugating enzyme E2 M)
- ABHD2 (abhydrolase domain containing 2, acylglycerol lipase)
- CYB561D1 (cytochrome b561 family member D1)
- CALN1 (calneuron 1)
- NFIB (nuclear factor I B)
- DCAF7 (DDB1 and CUL4 associated factor 7)
- CBLN3 (cerebellin 3 precursor)
- KCTD10 (potassium channel tetramerization domain containing 10)
- SOX10 (SRY-box transcription factor 10)
- SOX4 (SRY-box transcription factor 4)
- CFL1 (cofilin 1)
- CBX2 (chromobox 2)
- PLBD2 (phospholipase B domain containing 2)
- CLEC16A (C-type lectin domain containing 16A)
- CYP2U1 (cytochrome P450 family 2 subfamily U member 1)
- KCNH3 (potassium voltage-gated channel subfamily H member 3)
- SMAD3 (SMAD family member 3)
- ABL2 (ABL proto-oncogene 2, non-receptor tyrosine kinase)
- ETNK1 (ethanolamine kinase 1)
- VTI1A (vesicle transport through interaction with t-SNAREs 1A)
- ORC2 (origin recognition complex subunit 2)
- TSPYL2 (TSPY like 2)
- PRCD (photoreceptor disc component)
- SPOCK1 (SPARC (osteonectin), cwcv and kazal like domains proteoglycan 1)
- NAV3 (neuron navigator 3)
- UBL3 (ubiquitin like 3)
- KPNA1 (karyopherin subunit alpha 1)
- GPRIN1 (G protein regulated inducer of neurite outgrowth 1)
- PACS1 (phosphofurin acidic cluster sorting protein 1)
- CSMD1 (CUB and Sushi multiple domains 1)
- ZFP91 (ZFP91 zinc finger protein, atypical E3 ubiquitin ligase)
- NDEL1 (nudE neurodevelopment protein 1 like 1)
- ANTXR2 (ANTXR cell adhesion molecule 2)
- VAPB (VAMP associated protein B and C)
- HMGA1 (high mobility group AT-hook 1)
- PLA2G2F (phospholipase A2 group IIF)
- KPNA4 (karyopherin subunit alpha 4)
- CUX2 (cut like homeobox 2)
- TRIM41 (tripartite motif containing 41)
- KLF3 (KLF transcription factor 3)
- CPEB3 (cytoplasmic polyadenylation element binding protein 3)
- BCL2L2 (BCL2 like 2)
- ZNF507 (zinc finger protein 507)
- TNRC6B (trinucleotide repeat containing adaptor 6B)
- VGLL4 (vestigial like family member 4)
- LMTK3 (lemur tail kinase 3)
- NRGN (neurogranin)
- ADAMTS4 (ADAM metallopeptidase with thrombospondin type 1 motif 4)
- PRRT1 (proline rich transmembrane protein 1)
- SRGAP3 (SLIT-ROBO Rho GTPase activating protein 3)
- UBFD1 (ubiquitin family domain containing 1)
- NAP1L1 (nucleosome assembly protein 1 like 1)
- MTSS1 (MTSS I-BAR domain containing 1)
- FBXO41 (F-box protein 41)
- ZNF24 (zinc finger protein 24)
- DAGLA (diacylglycerol lipase alpha)
- TRABD2B (TraB domain containing 2B)
- RPGRIP1L (RPGRIP1 like)
- EEIG1 (estrogen-induced osteoclastogenesis regulator 1)
- MMP24 (matrix metallopeptidase 24)
- CNOT6L (CCR4-NOT transcription complex subunit 6 like)
- PCDH11Y (protocadherin 11 Y-linked)
- RARG (retinoic acid receptor gamma)
- PLPPR2 (phospholipid phosphatase related 2)
- CTXN1 (cortexin 1)
- ULK2 (unc-51 like autophagy activating kinase 2)
- RUNX1T1 (RUNX1 partner transcriptional co-repressor 1)
- ZNRF1 (zinc and ring finger 1)
- SEMA6A (semaphorin 6A)
- DCUN1D5 (defective in cullin neddylation 1 domain containing 5)
- BTG1 (BTG anti-proliferation factor 1)
- DSTYK (dual serine/threonine and tyrosine protein kinase)
- UNC13A (unc-13 homolog A)
- LPP (LIM domain containing preferred translocation partner in lipoma)
